Organism: Mus musculus
Source: Gene Ontology annotations
Aspect: biological process
Evidence codes: IGI genetic interaction; IMP mutant phenotype; ISO sequence orthology

Genes annotated directly (5):
- Col6a1 (collagen, type VI, alpha 1): acts upstream of or within, IMP PMID:19114551
- Crhbp (corticotropin releasing hormone binding protein): involved in, ISO
- Diaph1 (diaphanous related formin 1): acts upstream of or within, IGI with Diaph2 PMID:23890216
- Diaph2 (diaphanous related formin 2): acts upstream of or within, IGI with Diaph1 PMID:23890216
- Nppc (natriuretic peptide type C): involved in, IMP PMID:29501420

GO term: multicellular organismal locomotion
Locomotion in a multicellular organism, i.e. self-propelled movement of a multicellular organism from one location to another.
Identifier: GO:0071965
Parent terms: is a locomotion; is a multicellular organismal movement
